coenzyme A transport
Mus musculus, Gene Ontology annotations

The directed movement of coenzyme A into, out of or within a cell, or between cells, by means of some agent such as a transporter or pore. Coenzyme A, 3'-phosphoadenosine-(5')diphospho(4')pantatheine, is an acyl carrier in many acylation and acyl-transfer reactions in which the intermediate is a thiol ester.

Identifier: GO:0015880
Parent terms: is a organophosphate ester transport; is a nucleobase-containing compound transport; is a sulfur compound transport
Child terms with annotated genes: coenzyme A transmembrane transport (3)
Aspect: biological process
Evidence codes: IEA electronic annotation; ISO sequence orthology

Genes annotated directly (1):
- Slc25a16 (solute carrier family 25 (mitochondrial carrier, Graves disease autoantigen), member 16): involved in, IEA; ISO

Further genes annotated to more specific terms (2):
Slc25a42, Slc25a17
